# autosomal recessive limb-girdle muscular dystrophy type 2L

Organism: Mus musculus
Source: Rat Genome Database disease ontology annotations
Evidence codes: IAGP association of genotype and phenotype; ISO sequence orthology

An autosomal recessive limb-girdle muscular dystrophy that has material basis in homozygous or compound heterozygous mutation in the ANO5 gene on chromosome 11p14.

Genes annotated directly (3):
- Ano5 (anoctamin 5): IAGP from MouseDO; ISO from CTD; ISO from OMIM; 4 more
- Fktn (fukutin): ISO PMID:17044012
- Tnni3 (troponin I, cardiac 3): ISO from ClinVar PMID:11735257

Identifier: DOID:0110284
Synonyms: anoctaminopathy; LGMD2L; limb-girdle muscular dystrophy type 2L
Parent terms: is a autosomal recessive limb-girdle muscular dystrophy
